# SSFA2

Organism: Homo sapiens
Source: miEAA, NPInter mature

microRNAs (123):
- hsa-miR-128-3p
- hsa-miR-25-3p
- hsa-miR-589-3p
- hsa-miR-634
- hsa-miR-92a-1-5p
- hsa-miR-5590-3p
- hsa-miR-3175
- hsa-miR-137-3p
- hsa-miR-4302
- hsa-miR-101-3p
- hsa-miR-296-3p
- hsa-miR-587
- hsa-miR-523-3p
- hsa-miR-27a-3p
- hsa-miR-4255
- hsa-miR-367-3p
- hsa-miR-491-3p
- hsa-miR-196a-3p
- hsa-miR-590-3p
- hsa-miR-190b-5p
- hsa-miR-181a-3p
- hsa-miR-27b-3p
- hsa-miR-1224-3p
- hsa-miR-2115-3p
- hsa-miR-3152-3p
- hsa-miR-196b-3p
- hsa-miR-223-3p
- hsa-miR-432-3p
- hsa-miR-3149
- hsa-miR-653-5p
- hsa-miR-519a-3p
- hsa-miR-181b-5p
- hsa-miR-586
- hsa-miR-323a-3p
- hsa-miR-7-1-3p
- hsa-miR-1298-5p
- hsa-miR-542-3p
- hsa-miR-507
- hsa-miR-136-3p
- hsa-miR-379-3p
- hsa-miR-3185
- hsa-miR-1255a
- hsa-miR-34a-3p
- hsa-miR-214-3p
- hsa-miR-153-3p
- hsa-miR-761
- hsa-miR-376b-3p
- hsa-miR-144-3p
- hsa-miR-557
- hsa-miR-579-3p
- hsa-miR-3145-3p
- hsa-miR-449a
- hsa-miR-3529-5p
- hsa-miR-4325
- hsa-miR-216a-3p
- hsa-miR-376a-3p
- hsa-miR-190a-5p
- hsa-miR-3129-5p
- hsa-miR-519c-3p
- hsa-miR-875-3p
- hsa-miR-548c-3p
- hsa-miR-545-3p
- hsa-miR-149-3p
- hsa-miR-4274
- hsa-miR-4500
- hsa-miR-34c-3p
- hsa-miR-532-3p
- hsa-miR-922
- hsa-miR-518a-3p
- hsa-miR-302c-3p
- hsa-miR-4275
- hsa-miR-99a-3p
- hsa-miR-4320
- hsa-miR-519b-3p
- hsa-miR-146a-3p
- hsa-miR-142-3p
- hsa-miR-15b-3p
- hsa-miR-1297
- hsa-miR-3120-3p
- hsa-miR-522-3p
- hsa-miR-4291
- hsa-miR-4272
- hsa-miR-99b-3p
- hsa-miR-539-5p
- hsa-miR-3201
- hsa-miR-181d-5p
- hsa-miR-34b-3p
- hsa-miR-617
- hsa-miR-26b-3p
- hsa-miR-518e-3p
- hsa-miR-449b-3p
- hsa-miR-4458
- hsa-miR-26a-2-3p
- hsa-miR-19a-3p
- hsa-miR-449c-3p
- hsa-miR-498-5p
- hsa-miR-527
- hsa-miR-181c-3p
- hsa-miR-1226-3p
- hsa-miR-567
- hsa-miR-3126-3p
- hsa-miR-495-3p
- hsa-miR-4262
- hsa-miR-3171
- hsa-miR-4267
- hsa-miR-576-3p
- hsa-miR-935
- hsa-miR-26a-1-3p
- hsa-miR-664a-3p
- hsa-miR-494-3p
- hsa-miR-622
- hsa-miR-151a-3p
- hsa-miR-765
- hsa-miR-21-3p
- hsa-miR-363-3p
- hsa-miR-601
- hsa-miR-3148
- hsa-miR-146b-3p
- hsa-miR-1272
- hsa-miR-1256
- hsa-miR-92b-3p
- hsa-miR-32-3p
- hsa-miR-7-2-3p
